peptide biosynthetic process
Rattus norvegicus, Gene Ontology annotations

The chemical reactions and pathways resulting in the formation of peptides, compounds of 2 or more (but usually less than 100) amino acids where the alpha carboxyl group of one is bound to the alpha amino group of another. This may include the translation of a precursor protein and its subsequent processing into a functional peptide.

Identifier: GO:0043043
Synonyms: peptide anabolism; peptide biosynthesis; peptide formation; peptide synthesis
Parent terms: is a peptide metabolic process; is a biosynthetic process
Child terms with annotated genes: antimicrobial peptide biosynthetic process (6); nonribosomal peptide biosynthetic process (12)
Aspect: biological process
Evidence codes: IEA electronic annotation; ISO sequence orthology

Genes annotated directly (4):
- Furin (furin (paired basic amino acid cleaving enzyme)): involved in, ISO
- Pcsk5 (proprotein convertase subtilisin/kexin type 5): involved in, ISO
- Dmd (dystrophin): involved in, IEA; ISO
- Pcsk1 (proprotein convertase subtilisin/kexin type 1): involved in, ISO

Further genes annotated to more specific terms (18):
- Klk5 (kallikrein related-peptidase 5)
- Ggt1 (gamma-glutamyltransferase 1)
- Bdh2 (3-hydroxybutyrate dehydrogenase 2)
- Cryaa (crystallin, alpha A)
- Mmp7 (matrix metallopeptidase 7)
- Gss (glutathione synthetase)
- Gclm (glutamate cysteine ligase, modifier subunit)
- Cndp2 (carnosine dipeptidase 2)
- Elane (elastase, neutrophil expressed)
- Fam3d (FAM3 metabolism regulating signaling molecule D)
- Klk7 (kallikrein-related peptidase 7)
- Slc1a2 (solute carrier family 1 member 2)
- Slc1a1 (solute carrier family 1 member 1)
- Aasdh (aminoadipate-semialdehyde dehydrogenase)
- Lgals4 (galectin 4)
- Mgst2 (microsomal glutathione S-transferase 2)
- Gclc (glutamate-cysteine ligase, catalytic subunit)
- Hagh (hydroxyacyl glutathione hydrolase)
